# VIIIA, right, lateral hemisphere

Organism: Homo sapiens
Source: Harmonizome dataset Allen Brain Atlas Adult Human Brain Tissue Gene Expression Profiles
Set type: tissue
Association: gene-tissue associations by differential expression of gene across tissues
Measurement: gene expression by microarray

High expression (1639):
SNX15, HNRNPA1P33, ZBTB6, STX10, PRR14, HNRNPA1P35, CCNE1, DPH7, GATAD2B, WRNIP1, ING4, INTS15, ZGRF1, STK11, TTC31, DNMT1, HSF4, ATF6B, CDK11A, GMEB1, METTL17, PPP6R2, GNA11, SLC44A3, USPL1,
KCTD5, DROSHA, HNRNPUL1, CROCC, SIRAL2, CROCCP2, KMT5C, JAGN1, MRPS34, MED22, CPSF1, DNAJC17, CCNP, COMMD5, TARBP2, PYGB, LAS1L, NGDN, UTP6, SNHG12, H3C15, TIMM22, LAMA5, ABHD17A, BCL9L,
LCN9, DCAF15, ADRM1, SETD1B, FANCE, FGF17, TSSC4, BBC3, MANBA, NPIPB8, LOC100133299, SNHG29, SBF2, ABHD17AP3, NOL11, DHX16, INTS11, TFAP2E, BRME1, THAP11, EIF2B1, PEX1, C11orf68, CATSPER2P1, STK38,
WHR1, F2, LTA4H, BANP, PI4KB, KDM6B, C20orf203, DRAM2, CHD4, HSD11B2, RPL36AL, LIN37, ZNF408, EDEM2, TRIM7, MC1R, UAP1, ZNF576, BAHCC1, DGCR8, VIPAS39, LOC730183, NSMAF, CCDC28B, PROCA1,
ZDHHC8BP, LOC346329, LMBR1L, RACK1, NPRL2, TNRC18, FBXL12, PRPF6, CENPVL1, RPL7A, TSC22D3, NPIPB5, C1orf35, HLA-L, TIGD5, UBXN1, MYO1C, MAPK7, UIMC1, TAB1, GFOD3P, MOGS, SNRNP48, ASB3, OSGEP,
MTA1, KANSL2, ELL, DPM3, PARL, RNASEH2A, TCEA2, TELO2, NUP107, ZNF524, HECTD1, EGFL8, DTX3, IGFALS, GLE1, CARD17P, SULT1A1, WDR25, CCDC12, NRM, PRSS27, MAP2K3, SSTR5, IPO9, H2BC18,
SLC75A1, HCAR3, UNC45A, LOC649305, BTNL2, ELOB, MEN1, NOAZFP, THAP7, NR2C2AP, REV3L, ZP2, TAF1C, AKT1, AFG3L1P, TXNL4B, YJU2, SQSTM1, FOXJ2, CSK, EEF1G, ITFG2, SIRT7, NFRKB, ARSG,
STX5, DND1P1, TAS2R14, TLX3, ITPRIPL1, PRPF31, PPP4C, KIAA1614, PDSS1, LINC00926, RRN3, SRRM3, PHRF1, DNAJC7, ASGR1, YRDC, FAM50B, KRTAP10-1, PCK2, SMARCC2, ELP5, MOSPD3, ZNF142, C1orf74, RPL18AP3,
ST20-AS1, CRIP3, PNPLA2, PMS2P9, QTRT1, DDX55, CNPPD1, FAU, B4GALNT4, CHTF18, TRIB3, MGAT4B, CCNJL, METTL22, SULT1A4, CIAO3, ZDHHC11, PPAN-P2RY11, ZNF76, MORC2-AS1, FOXN3, HDHD5, HYI, TAFAZZIN, HROB,
LY6G5B, MAP3K3, EIF3LP3, TMED9, INTS10, ETV2, NFYC, LOC442572, MIDEAS, MVB12A, NR1D1, MRFAP1L1, CBY3, TOR2A, PLAGL2, NRBP1, SEMA6C, FADS6, ZC3H4, STRC, VN1R1, SLC52A2, XRCC1, SRSF9, VPS37D,
CNNM3, TAOK2, LOC171391, FANCG, CIC, UBE2C, NDST2, SCRN2, SLC37A4, PGS1, FPGS, SETD1A, ANKRD13B, GGA1, ZNF630, IL11RA, SELENOO, PHC2, RPUSD3, RPL10, FXR2, SHMT2, PKN2, LOC441722, SPNS1,
SFI1, C2orf42, FXYD2, ATG2A, TBC1D20, CCHCR1, NPFF, MCM2, FAM131C, GIGYF1, PKN1, CARD16, SRCAP, KAT2A, DHX35, MTG2, VESTAR, SLC2A8, HARS2, GRB7, SMARCD2, CXXC1, NPM1, MRFAP1, FASTKD3,
PLEKHO1, CCNF, BAK1, EIF3L, EPG5, GADD45G, HEATR4, NFKB1, RPS15, SLC9A8, PYCARD, ZSCAN25, H2AC4, HINFP, UNC50, SHMT1, TGM1, ZNF879, ZP3, VARS2, SART3, CA9, C3orf18, DOT1L, FBXO17,
WASH2P, DLK2, CENATAC, PPP2R1A, KIAA0319L, CNOT3, ASPHD2, SSNA1, NOP53, INTS8, PPOX, LEFTY1, USF1, PSMC1P9, INO80E, PLVAP, GAK, TMEM161A, SMURF2, REC8, FBL, MED25, LOC283588, DEDD2, SIN3A,
TMPRSS9, BST1, SPTB, PRR3, TPRN, ZNF581, LEO1, PWP1, NOXA1, PAPPA2, AAMP, H2BW4P, SEC22B, WDR59, AMT, PCBP1, LOC391322, NPIPB4, SART1, CDC34, USP39, DCP1A, SFRP5, BRF1, TBC1D3P5,
FTSJ1, MUTYH, SIGLEC7, PLEKHH3, SLC13A2, ERGIC2, PSAP, KCTD11, RASSF1, NUDT16L1, DDX47, C20orf204, PPIEL, MLX, POLR1H, TOB2, NKIRAS2, ORAI3, CD14, SIAH2, SNAPC4, ACAP1, LOC100128361, COG7, PVRIG,
B4GALNT2, WDR83, P3H4, RHOT2, SEPTIN12, ZNF335, SKOR1, RXRB, CTBP2, ITGA2B, SMTN, FAM228A, CST6, FDXR, GLI4, TRIM74, DISP2, MAMDC4, ATPAF2, PANX2, YTHDF1, ZKSCAN5, DECR2, ELP6, KLHL18,
EIF2A, RSAD1, AP4B1, CRTC1, SNRNP70, PGC, GNB3, QSOX2, LOC440311, KCTD6, CTAG1B, THTPA, BRICD5, DPP9, SNHG1, SUPV3L1, PIGS, SRSF11, EMD, ALDOC, ERG28, CLK2P1, ARRB2, NCOA6, PCCA,
COQ6, RAF1, MST1P2, LINC01341, GCDH, ZNF668, NSUN5P2, TONSL, NFX1, EXOSC7, GGT7, MRPL43, PLD2, RC3H1, ACSF3, DVL3, COL11A2, ZNF534, ABHD14A, SPIN3, INO80, RPP21, DSN1, NOA1, KRABD3,
LOC202181, NCAPH2, TNFRSF6B, NADK, ATF4, NAB2, LRWD1, ZFAND2B, SCAP, GPR35, ABCC10, CLPP, PCBP4, EPB41L4A-AS1, CASP16P, UBE2L6, LAT, SEC61A1, CSNK2B, ABCB9, TOP3A, RPS2, CTBP2P4, ACBD6, TMCC2,
GDPD3, PDK2, RGS11, RPS4Y1, SLC39A1, ACP2, TMEM80, CCS, CBLN3, RCE1, PROX2, TP53INP1, SYTL1, SARM1, ZNF821, TYK2, SRPK3, RCOR2, RABL6, CDAN1, SESN2, KMT2B, MMP24, ZNF232, IGFBP4,
HDAC6, NRK, PYM1, LINC01001, PRSS30P, TEX10, IFFO1, DENND4C, KRI1, RHOD, FSCN3, RGN, ACSM1, PTOV1, ACVR2B, SNRNP40, CKB, AMHR2, CDK4, ZNF512B, RHPN2P1, ZBTB46, UNCX, P3H1, ANKRD39,
ATAD3A, RAE1, RBMX, C16orf86, ZBTB5, POLD1, RBM25, CXXC5, TMIGD2, SLC26A1, WIPI1, RBM38, NFATC2IP, KRT33B, VPS45, RPL6, PCOLCE, ABCD4, TOR1B, POPDC2, STH, UPK3B, SHARPIN, MLLT6, SPDYE3,
MRPS31, RAD52, HDAC8, RPL8, CEP131, SLC22A31, SPPL2B, ACP7, RMDN3, GANAB, POLG, DMAP1, EXOSC10, GPSM1, CACNA1B, KLF13, MST1, SLC1A6, RYR1, DIPK1B, EIF3D, RNPEP, XKR6, ANKRD13D, NFKBIL1,
TOE1, TMEM25, RELA, PRDM4, RAD51C, ATXN2, TRIM26, ZNF337, CUTALP, SSH3, CLSTN3, LOC100287525, GTPBP2, USP42, CIZ1, DMPK, ARHGEF39, YTHDC1, CMTM7, SNORA70, CTRC, CIRBP, TCF25, HS3ST3B1, PIAS4,
ACAD8, SNCB, KRT19, PAXIP1, SOX12, PKN3, MICU1, TTC13, TRIM50, SLC4A5, GFRA4, TUBA3C, RPS6KA1, ZFC3H1, SLC2A11, STARD5, TULP3, CARD19, PGM2, CHAD, PELP1, MAP3K6, ACCS, BRD9, COLEC11,
PPP1R3F, TRIM46, GRM6, RGL2, C10orf95, GARNL3, LZTR1, MAPKAPK2, CARMIL3, SP9, DNLZ, WDR90, SECISBP2, CCDC142, DDX19B, HES7, HLA-A, LINC00205, KLHL22, CNPY4, CIART, RNF207, ZNF777, MRM2, HAUS8,
ZNF506, EYA3, KBTBD7, MBD6, SZT2, TAF2, ILF2, SAMD14, OVCA2, MPG, DELE1, OR1I1, HR, GCC1, MARCHF9, FAM171A2, ALKBH7, ZNF598, EDC4, FBXW4P1, VWA5B1, UTP23, NPR2, MIGA2, NT5C,
SLC25A42, REPIN1, DEDD, KTI12, CA1, GRAMD1A, HECTD3, HEXD, ADAMTS13, MAN2C1, BUD13, CENPV, ARHGEF18, MBIP, DKFZp434L192, MYL7, ZFTA, IRF1, SDR39U1, CREB3L4, G6PD, RRP9, COG3, MDC1, LOC100132261,
RPL10L, CYB561D1, C11orf86, PPP2R5B, IRF6, TREX2, TNK1, FAM222A-AS1, DCAF10, INO80C, CYC1, CXCR2P1, POLL, VIL1, PREB, KIAA0087, ZNF414, RPL3, MMADHC, PRECSIT, VPS4A, UPF3B, VPS35L, WDR74, SH2B1,
PC, MCM5, OR8B12, SNHG15, AP5B1, TAPBP, TIGD3, ERAL1, RPS6KA4, ZBTB22, PPT2, DEFB1, LIPT1, RBFA, ERICH1, GRM4, KLHL26, MASP2, ZNF134, HOMER3, PSPN, CHAF1B, COG4, NEIL1, MTBP,
NAE1, RPL10P1, TRIM25, SAC3D1, LOC646870, ASPSCR1, FBXL20, KCTD14, ZNF296, RUNX1T1, PRPF3, SOCS1, TNFSF9, P3H3, SLC25A4, PRG3, ST6GALNAC4, ZNF584, CSKMT, RPS5, SLC37A1, ZSCAN22, BAG6, AFG2B, EHMT2,
ZNF266, METTL25B, ZNF12, SPEN, LOC642661, LOC100129917, PRCD, UBA2, H3C3, RMP64, ANAPC2, CRTC2, POLR3F, SF3A2, RANBP1, WFIKKN1, DGCR5, MSANTD2, MAGIX, ACTL9, ASCC2, C19orf48P, CDIPT, U2SURP, LZTS3,
C1QTNF2, MAD2L2, EEF1DP3, SULT1A3, C2orf68, IGHMBP2, CENPT, TMEM94, CDHR5, MROH1, XPC, NCR3, TEPSIN, FGFRL1, RINL, P4HA3, REPS1, SCP2D1-AS1, PLCXD1, ARFGAP3, NTF3, RPL27, NFIC, RPL13, RPS3A,
RPL13P5, HIBADH, CUL7, NXT1, BTD, ZFAS1, ZNF446, IKBKG, FAM90A12, CBFA2T3, DDX11L5, NAA60, MDGA1, PLEKHG2, BIRC5, WNK2, LIMA1, KRT39, PRSS50, UBE2I, STARD3, SSU72L6, GOLGB1, TFAM, NCOA1,
SLC45A1, ZNF787, XXYLT1, RECQL4, MBD3, CDC42EP5, VDAC3, IK, QRSL1, FLJ40288, MCEE, WDR6, SETD6, TBC1D3, SLC5A5, MUC5AC, ACD, CCDC57, NKAIN1, ADPRS, PPP1R27, KDM5D, GPRC5C, NUP210, ANKRD6,
COLGALT1, TRIM13, PISD, CICP26, PRPSAP2, FANCM, PCBP2, RPS16, ANKRD11, SF3B2, TXNDC12, L3MBTL2, CLN3, CTDNEP1, FH, KCTD2, RUSC2, ZP1, POLDIP3, EML3, KHNYN, ZGLP1, HGS, CYP2R1, LINC00921,
FAM167B, TEX38, CLCNKB, TMEM222, CALML6, MAP3K4, KRT31, TEFM, ACY1, CIAO2B, ZNF835, RMC1, TMEM209, GCN1, RNF31, CEL, RAB1B, PDRG1, RDH5, CNBP, TMEM61, CATSPERE, NTMT1, SFXN2, DHX15,
MMP23A, KCNV2, FCSK, DHPS, POLG2, MVD, INAFM1, MSRA, RANBP3, DCPS, IP6K2, TSPO2, CECR2, CPSF4, USP27X, CACNA1A, HID1, ZXDC, ARAF, WASH3P, GAS1, FASN, UNC5B, LYPLA1, TSPAN4,
TAF6L, HNRNPU, PRM1, RNF170, NUP188, SUV39H1, HNRNPA2B1, STT3A, DTX1, ZNF333, SPNS2, LINC02145, MEGF11, ILF3, TTTY14, LHX1, DPF3, GJC1, DND1P2, CDK5RAP3, POTEKP, SDHAF1, CRY2, GAL3ST3, ORAI2,
KLC4, GOLGA2P5, NCOA5, PIAS1, FREM1, PILRB, ZNF566, FAAP100, ATP7B, SLX4, FAM241B, PDE9A, UBTD2, CDK2AP2, PQBP1, EXOSC4, TPCN1, BAHD1, ZNF689, NDUFB11, HDAC3, RAB26, LOC729317, TRIM28, TBP,
TENT5B, ZNF281, SNRPA, NKX6-3, TRPV1, LCN8, DNAH10, ZNF814, BRD8, MTMR14, UBTF, PLK1, ENTR1, C1orf162, DGAT1, SENP3, BGLAP, PIK3IP1, RNF113A, TUBGCP6, COL7A1, LINC01000, NPDC1, JTB, ST7L,
MIOS, TRIR, JUP, ZNF774, DDB2, HAUS5, CTDP1, PTCH2, GALNT9, TRIT1, PLXNB2, AP4M1, PINX1, TDRKH, KCNC3, C1QTNF12, LOC100287825, MGRN1, LPCAT4, DCLRE1C, GFOD2, DSCR10, LRRC45, POLR1E, RRM1,
GPR162, MED4, CTBS, ST7, ABCG4, CCNL1, SNRPGP15, HSFX1, BCL7A, ZSWIM3, METTL4, SH3BP5, AP5Z1, IARS1, PIGZ, RBM10, PAG1, PRPF39, ATP1A1, FUS, STAT2, LONP1, SUV39H2, TSEN54, B3GNT3,
SLC25A10, IGDCC3, RNF112, ZNF395, PPWD1, LLGL2, LRSAM1, IRF2BP1, EXOSC8, LMAN2, FBXW10, LOC100128239, LOC100132356, CFP, GLYATL1P4, PTBP2, LDLR, ZFTRAF1, L1TD1, ABCC8, BMP1, MZF1, CSTF2, MOSMO, IFNLR1,
SMDT1, ABHD16A, NEMP1, NOSIP, DHX38, TAMM41, SLC35B2, MAN2A2, POLR1C, LOC401010, TMEM240, ALDH3B2, STK11IP, ZNF551, KNTC1, PPA1, LINC01530, ARHGEF2, SPINT1, LOC100130987, POFUT1, ORC2, CTNNBL1, RNF115, SYCN,
CACNG2, NELFCD, CSNK1E, LINC00597, PDLIM2, AKT2, ZNF687, CCDC59, ACTRT2, PTCH1, TXNRD2, GRINA, RHBDL1, LYN, TMEM216, MBTD1, ZNF500, POGZ, ACAD9, CSAD, NPEPL1, GTF2E2, GGT6, SS18L2, LGALS4,
SSH1, C8orf58, SRRT, UGCG, CASP6, PPRC1, MORC4, PIGO, SLC25A6, LILRB5, MAU2, RPLP0, COQ8B, METTL3, UCKL1, E4F1, BNIPL, BRCC3, SRF, NRXN3, OBSCN, CLUH, HSPA14, NOXO1, OGFOD2,
GRIN2C, LOC100287869, GTF3C5, LOC439933, COMMD3, NUP214, CTRL, IFRD2, SPINK6, ILF3-DT, LTB, PARP16, ARHGEF25, BCAR1, HDGFL2, CTCF, LOC100130285, LOC338667, TAF15, OSBP2, PAXX, COQ5, JRK, AFF3, TBCK,
CUL4A, PORCN, RPL29, VCAN, KDM5C, CCDC154, AFMID, GNB2, TINF2, MTMR3, TNRC6C, COQ7, LCE2C, VPS53, CCER2, FHIP1B, PHF19, SLC8A2, MYEF2, PAK4, CDH24, KDM3B, BAZ2A, STAG3L1, KLF1,
NGLY1, LOC401357, ARFGAP1, PER1, ERCC5, SUPT5H, H2AB2, ZNF653, CASP1, GPATCH3, BDH1, FGD1, PGM1, RARS2, CIDEB, SLC29A2, SNHG11, ZNF692, YIPF2, KRTCAP3, TLL1, MYO18A, NSUN2, LMF2, CCT3,
EMC9, ZNF526, EPHB3, COL27A1, CDON, OMP, NOMO2, GALE, LIN28A, MTO1, EIF2S2, MICAL1, LINC02877, JMJD6, KDM1A, LRRC42, PIDD1, ATXN2L, WDR62, INO80D, INO80B, ARF5, PPM1J, MAML1, SLC25A43,
TMUB2, USP7, AHCTF1, RPS4Y2, MCM3AP, CLCN2, NYAP1, FLII, SIRT4, ZNF767P, ELAVL3, GPR171, PRR35, DDX27, HAS3, LRTM3, LIM2, CPN1, CHRNA10, TEX13B, PHKA2, NT5DC2, RPUSD2, CLDN9, PYDC1,
USP30, EPS8L2, ADAM11, NLRX1, RPS19BP1, FRY, LOC283861, SLC15A4, DDX17, P2RY11, RNF41, TPCN2, APOL5, DDX51, TMED4, CYAT1, WRAP53, RNF10, NUP85, PLAC8L1, ZBTB35, GTF3C2, ZNF384, PRPF8, PRSS3P2,
FLCN, GOLT1A, PLEKHG6, SYVN1, CC2D1A, KCNK9, OXLD1, KHDRBS1, CAMSAP3, TRMT1, CLDN3, SUZ12, UBTD1, LOC100130093, PMF1, SCNN1D, EDC3, TMEM145, INTS3, SAPCD1, GALNS, TSC2, RPS9, NOC2L, KPTN,
ACTL6B, RAB24, FBXL8, ALKBH4, RBP5, SYNGR4, CTBP1, ABLIM3, SLC26A10P, SDHAP1, FEN1, GRK4, ETAA1, SOX4, CES3, STRIP1, DUXA, SIRT6, TSPAN5, PLXNA2, RAP1GAP2, KRT4, TSPAN17, RPRD1B, DCTN2,
RASSF7, C2CD4D, CNKSR1, PIAS3, CLASRP, SH2D6, INHA, DCAF1, MEIS1, MAGEA2, TOB2P1, PARP6, MAGEA8, AAAS, FUT1, ASXL1, PPP1R35, NRIP2, FKBP7, CCDC106, ZNF454, FAM3D, FLJ42627, ACTR5, MBD5,
KBTBD4, IL17C, DRAP1, BEND7, SREBF2, EN2, DUS3L, CWF19L2, POMGNT2, ZSCAN21, FRS3, CGN, TAS2R10, ZSCAN10, CLEC11A, FOXH1, SLC12A9, KIAA2013, ZNF627, FBXW4, TLR9, RPAP1, TLCD3A, POM121L1P, COL6A1,
COMMD1, FLJ16124, NRTN, WDR18, ODF2, NTHL1, KIFC1, LIG1, RLN3, SPTBN4, TMEM205, ALS2CL, HIRIP3, NSMCE4A, SLC43A1, AQP3, CDH18, TTC5, MACROD1, PELI2, KRT24, PVT1, APBB1, RPL22, PATL1,
NDP, RTEL1, SPANXN5, PRMT1, SLC9A5, EEF2, LINC00442, PAX6, CCDC22, SCRIB, FAT2, H2AC25, CTNNBIP1, RPUSD4, POLD2, TSLIG3C, HDAC10, TRABD, MAPK8IP2, MRPS26, PAX5, CDC42SE1, TTTY10, RBPJL, BTBD6,
ENDOV, ZIM2, H3C11, CRAMP1, TRMT10B, SLX1A, CDH15, ELK1, PLA2G6, MREG, CATSPERQ, PLGLB1, GPAT4, ALOX15, ZBTB48, SHF, TOP3B, CELF4, SLC39A13, MCM3AP-AS1, ABTB1, KCNC1, KHDC1L, ABCA3, ESCO1,
ZNF148, POP1, RHBG, F2RL3, RNF187, ST7-AS1, VTN, ZNF792, NME6, PRADC1, SPSB3, KRT17, CNTROB, SPACA6, CCDC97, YY1, LYPLA2, WDR73, PIP5K1C, IQSEC3, NUAK2, FAM201B, TRAFD1, IL22RA2, PAN3,
PHC1, FANCD2, XRCC3, ITPKC, TOPORS, GPATCH1, WSCD1, SLC26A5, CSHL1, POLA2, NHLRC4, TNFSF12, MZT2B, KARS1, C1orf159, AKAP12, MSRB1, RRM2, AMH, EIF3G, TIMM44, PHB2, PRSS1, AOC2, ZNF830,
PIH1D1, FAM13A-AS1, MESP1, MGC16142, DCAF7, KLHL17, PER3, UTS2R, CLTB, AKR7A2P1, NKTR, NAT9, PRR12, LOC100133920, CLCA1, FRG2C, CCNL2, ATRIP, CES2, PTK2B, USP27X-DT, SMYD4, PDIA2, OTX2, TIMP1,
THAP3, RPL18, RPL19, CCL27, NRXN2, LMBRD1, UNG, SLC35G4, CTTN, TUBB4A, CADM3, LOC100134173, TCOF1, ZNF324, RESF1, TRMT44, NXPH3, POLD3, ANKRD35, MTRF1L, DOK4, PPP3CA-DT, FASTK, NSUN5, KRTAP21-2,
SH2B2, NUP160, SORBS3, BOC, RPAIN, KRT8, CHD8, RBFOX3, CCDC185, CEP76, TTLL1, KASH5, CCDC51, RPS6
